# difficulty walking

Organism: Homo sapiens
Source: Harmonizome dataset HPO Gene-Disease Associations
Set type: phenotype
Association: gene-phenotype associations by mapping disease genes to disease phenotypes
Measurement: association by data aggregation

Reduced ability to walk (ambulate). (Human Phenotype Ontology, HP_0002355)

Genes (34):
- ASAH1 (N-acylsphingosine amidohydrolase 1)
- B4GALNT1 (beta-1,4-N-acetyl-galactosaminyltransferase 1)
- CAPN3 (calpain 3)
- CCN6 (cellular communication network factor 6)
- CYP27B1 (cytochrome P450 family 27 subfamily B member 1)
- CYP2R1 (cytochrome P450 family 2 subfamily R member 1)
- DDHD1 (DDHD domain containing 1)
- FA2H (fatty acid 2-hydroxylase)
- FBXO38 (F-box protein 38)
- FKRP (fukutin related protein)
- GJB1 (gap junction protein beta 1)
- GOSR2 (golgi SNAP receptor complex member 2)
- HK1 (hexokinase 1)
- HSPB1 (heat shock protein family B (small) member 1)
- HSPB3 (heat shock protein family B (small) member 3)
- LMNA (lamin A/C)
- MTRFR (mitochondrial translation release factor in rescue)
- NKX2-1 (NK2 homeobox 1)
- PLEKHG5 (pleckstrin homology and RhoGEF domain containing G5)
- PNPLA2 (patatin like domain 2, triacylglycerol lipase)
- POMT1 (protein O-mannosyltransferase 1)
- PRX (periaxin)
- SBF2 (SET binding factor 2)
- SETX (senataxin)
- SGCD (sarcoglycan delta)
- SH3TC2 (SH3 domain and tetratricopeptide repeats 2)
- SLC25A19 (solute carrier family 25 member 19)
- SLC34A3 (solute carrier family 34 member 3)
- SLC5A7 (solute carrier family 5 member 7)
- SPART (spartin)
- TCAP (titin-cap)
- TGM6 (transglutaminase 6)
- TPM2 (tropomyosin 2)
- VDR (vitamin D receptor)

Link: http://compbio.charite.de/hpoweb/showterm?id=HP:0002355
